Phenotype: Aortic valve stenosis
Species: Homo sapiens
Database: Human Phenotype Ontology gene annotations
Description: The presence of a stenosis (narrowing) of the aortic valve.
Identifier: HP:0001650
Synonyms: Aortic stenosis; Narrowing of aortic valve; Valvular aortic stenosis
Parent terms: is a Abnormal aortic valve physiology

Genes with this phenotype in their diseases (73):
- HGD (homogentisate 1,2-dioxygenase): Alkaptonuria (ORPHA:56, frequent)
- KMT2D (lysine methyltransferase 2D): Kabuki syndrome 1 (OMIM:147920, 1/30)
- ACTB (actin beta): Baraitser-Winter syndrome 1 (OMIM:243310)
- ODAD1 (outer dynein arm docking complex subunit 1): primary ciliary dyskinesia 20 (OMIM:615067, 1/16)
- NOTCH1 (notch receptor 1): Familial bicuspid aortic valve (ORPHA:402075, very frequent); aortic valve disease 1 (OMIM:109730, 7/14)
- ENPP1 (ectonucleotide pyrophosphatase/phosphodiesterase 1): Pseudoxanthoma elasticum (ORPHA:758, occasional)
- DYRK1A (dual specificity tyrosine phosphorylation regulated kinase 1A): DYRK1A-related intellectual disability syndrome due to 21q22.13q22.2 microdeletion (ORPHA:268261, very rare); Intellectual disability syndrome due to a DYRK1A point mutation (ORPHA:464311, very rare)
- SLC2A10 (solute carrier family 2 member 10): arterial tortuosity syndrome (OMIM:208050, 7/15)
- ABCG5 (ATP binding cassette subfamily G member 5): Sitosterolemia (ORPHA:2882, occasional)
- EHMT1 (euchromatic histone lysine methyltransferase 1): Kleefstra syndrome due to 9q34 microdeletion (ORPHA:96147, occasional)
- ANKS6 (ankyrin repeat and sterile alpha motif domain containing 6): nephronophthisis 16 (OMIM:615382, 4/7)
- ABCG8 (ATP binding cassette subfamily G member 8): Sitosterolemia (ORPHA:2882, occasional)
- GNPTG (N-acetylglucosamine-1-phosphate transferase subunit gamma): GNPTG-mucolipidosis (OMIM:252605)
- KICS2 (KICSTOR subunit 2): autosomal recessive intellectual developmental disorder 83 (OMIM:621100, 1/7)
- TAB2 (TGF-beta activated kinase 1 (MAP3K7) binding protein 2): congenital heart defects, multiple types, 2 (OMIM:614980)
- WASHC5 (WASH complex subunit 5): Ritscher-Schinzel syndrome 1 (OMIM:220210); 3C syndrome (ORPHA:7, frequent)
- DPYSL5 (dihydropyrimidinase like 5): 3C syndrome (ORPHA:7, frequent)
- EBP (EBP cholestenol delta-isomerase): MEND syndrome (ORPHA:401973, frequent); MEND syndrome (OMIM:300960)
- ZEB2 (zinc finger E-box binding homeobox 2): Mowat-Wilson syndrome due to a ZEB2 point mutation (ORPHA:261552, occasional); Mowat-Wilson syndrome due to monosomy 2q22 (ORPHA:261537, occasional)
- ABCC6 (ATP binding cassette subfamily C member 6): Pseudoxanthoma elasticum (ORPHA:758, occasional)
- IDUA (alpha-L-iduronidase): Scheie syndrome (OMIM:607016, 1/1)
- DPH1 (diphthamide biosynthesis 1): Craniofacial dysplasia-short stature-ectodermal anomalies-intellectual disability syndrome (ORPHA:459061, occasional)
- CREBBP (CREB binding lysine acetyltransferase): Rubinstein-Taybi syndrome due to 16p13.3 microdeletion (ORPHA:353281, very rare); Rubinstein-Taybi syndrome due to CREBBP mutations (ORPHA:353277, very rare)
- NR2F2 (nuclear receptor subfamily 2 group F member 2): congenital heart defects, multiple types, 4 (OMIM:615779, 1/10)
- FLI1 (Fli-1 proto-oncogene, ETS transcription factor): Jacobsen syndrome (ORPHA:2308, occasional)
- GATA5 (GATA binding protein 5): Familial bicuspid aortic valve (ORPHA:402075, very frequent); congenital heart defects, multiple types, 5 (OMIM:617912, 1/10)
- WT1 (WT1 transcription factor): Meacham syndrome (ORPHA:3097, occasional)
- VWF (von Willebrand factor): von Willebrand disease 1 (OMIM:193400)
- FBN1 (fibrillin 1): geleophysic dysplasia 2 (OMIM:614185, 1/19); Weill-Marchesani syndrome 2, dominant (OMIM:608328); Weill-Marchesani syndrome (ORPHA:3449, occasional); 1 more
- CCDC22 (CCC complex scaffolding subunit CCDC22): 3C syndrome (ORPHA:7, frequent)
- CBL (Cbl proto-oncogene): CBL-related disorder (OMIM:613563)
- CLIC2 (CLIC family member 2): X-linked intellectual disability-cardiomegaly-congestive heart failure syndrome (ORPHA:324410, occasional)
- NOTCH2 (notch receptor 2): Hajdu-Cheney syndrome (ORPHA:955, occasional)
- NEK8 (NIMA related kinase 8): renal-hepatic-pancreatic dysplasia 2 (OMIM:615415); Renal-hepatic-pancreatic dysplasia (ORPHA:294415, occasional)
- TAF2 (TATA-box binding protein associated factor 2): microcephaly-thin corpus callosum-intellectual disability syndrome (OMIM:615599, 1/4)
- TRAF7 (TNF receptor associated factor 7): cardiac, facial, and digital anomalies with developmental delay (OMIM:618164, 1/7)
- GBA1 (glucosylceramidase beta 1): Gaucher disease type I (OMIM:230800, 1/69); Gaucher disease-ophthalmoplegia-cardiovascular calcification syndrome (ORPHA:2072, occasional)
- SNIP1 (Smad nuclear interacting protein 1): psychomotor retardation, epilepsy, and craniofacial dysmorphism (OMIM:614501)
- GLB1 (galactosidase beta 1): mucopolysaccharidosis type 4B (OMIM:253010)
- HAAO (3-hydroxyanthranilate 3,4-dioxygenase): vertebral, cardiac, renal, and limb defects syndrome 1 (OMIM:617660)
- ZMPSTE24 (zinc metallopeptidase STE24): Hutchinson-Gilford progeria syndrome (ORPHA:740, occasional)
- FRYL (FRY like transcription coactivator): Pan-Chung-Bellen syndrome (OMIM:621049, 1/14)
- FOXF1 (forkhead box F1): Congenital alveolar capillary dysplasia (ORPHA:210122, occasional)
- LTBP2 (latent transforming growth factor beta binding protein 2): Weill-Marchesani syndrome (ORPHA:3449, occasional); Weill-Marchesani syndrome 3 (OMIM:614819, 4/12)
- TTR (transthyretin): ATTRV122I amyloidosis (ORPHA:85451, very rare)
- CHST3 (carbohydrate sulfotransferase 3): spondyloepiphyseal dysplasia with congenital joint dislocations (OMIM:143095)
- NKX2-5 (NK2 homeobox 5): Familial bicuspid aortic valve (ORPHA:402075, very frequent)
- ADAMTS17 (ADAM metallopeptidase with thrombospondin type 1 motif 17): Weill-Marchesani syndrome (ORPHA:3449, occasional)
- IFIH1 (interferon induced with helicase C domain 1): Singleton-Merten syndrome 1 (OMIM:182250)
- CTNNB1 (catenin beta 1): Osteopathia striata-cranial sclerosis syndrome (ORPHA:2780, occasional)
- KRAS (KRas proto-oncogene, GTPase): Encephalocraniocutaneous lipomatosis (ORPHA:2396, occasional)
- LMNA (lamin A/C): Atypical Werner syndrome (ORPHA:79474, frequent); Hutchinson-Gilford progeria syndrome (ORPHA:740, occasional); LMNA-related cardiocutaneous progeria syndrome (ORPHA:363618, very frequent)
- BCOR (BCL6 corepressor): microphthalmia, syndromic 2 (OMIM:300166)
- ARSK (arylsulfatase family member K): mucopolysaccharidosis, type 10 (OMIM:619698, 2/4)
- RMRP (RNA component of mitochondrial RNA processing endoribonuclease): anauxetic dysplasia 1 (OMIM:607095, 2/2)
- ADAMTS10 (ADAM metallopeptidase with thrombospondin type 1 motif 10): Weill-Marchesani syndrome 1 (OMIM:277600, 2/6); Weill-Marchesani syndrome (ORPHA:3449, occasional)
- VPS35L (VPS35 endosomal protein sorting factor like): 3C syndrome (ORPHA:7, frequent)
- ARHGAP31 (Rho GTPase activating protein 31): Adams-Oliver syndrome 1 (OMIM:100300)
- NPHP3 (nephrocystin 3): Meckel syndrome 7 (OMIM:267010, 1/7); Renal-Hepatic-Pancreatic Dysplasia 1 (OMIM:208540); Renal-hepatic-pancreatic dysplasia (ORPHA:294415, occasional)
- TWIST1 (twist family bHLH transcription factor 1): TWIST1-related craniosynostosis (OMIM:123100, 1/2)
- AMER1 (APC membrane recruitment protein 1): Osteopathia striata-cranial sclerosis syndrome (ORPHA:2780, occasional)
- SMAD6 (SMAD family member 6): aortic valve disease 2 (OMIM:614823, 5/22); Familial bicuspid aortic valve (ORPHA:402075, very frequent)
- KDM6A (lysine demethylase 6A): Kabuki syndrome 1 (OMIM:147920, 1/30)
- EP300 (EP300 lysine acetyltransferase): Rubinstein-Taybi syndrome due to EP300 haploinsufficiency (ORPHA:353284, very rare)
- DPH2 (diphthamide biosynthesis 2): Craniofacial dysplasia-short stature-ectodermal anomalies-intellectual disability syndrome (ORPHA:459061, occasional)
- ADAMTSL2 (ADAMTS like 2): geleophysic dysplasia 1 (OMIM:231050); Geleophysic dysplasia (ORPHA:2623, occasional)
- B4GALT7 (beta-1,4-galactosyltransferase 7): B4GALT7-related spondylodysplastic Ehlers-Danlos syndrome (ORPHA:75496, very frequent)
- FGFR1 (fibroblast growth factor receptor 1): Encephalocraniocutaneous lipomatosis (ORPHA:2396, occasional)
- SMAD4 (SMAD family member 4): Myhre syndrome (OMIM:139210)
- RIGI (RNA sensor RIG-I): Singleton-Merten syndrome 2 (OMIM:616298, 1/7)
- ROBO4 (roundabout guidance receptor 4): aortic valve disease 3 (OMIM:618496, 1/15); Familial bicuspid aortic valve (ORPHA:402075, very frequent)
- SCN1B (sodium voltage-gated channel beta subunit 1): atrial fibrillation, familial, 13 (OMIM:615377, 1/2)
- LTBP3 (latent transforming growth factor beta binding protein 3): Geleophysic dysplasia (ORPHA:2623, occasional)
